microRNA set: cell killing
Species: Mus musculus
Database: miEAA, miRPathDB GO Biological process mature

microRNAs (18):
mmu-miR-1224-5p, mmu-miR-1968-5p, mmu-miR-291a-5p, mmu-miR-291b-5p, mmu-miR-3058-5p, mmu-miR-3074-1-3p, mmu-miR-3077-3p, mmu-miR-328-3p, mmu-miR-331-3p, mmu-miR-335-5p, mmu-miR-3475-3p, mmu-miR-378a-3p, mmu-miR-409-3p, mmu-miR-486a-5p, mmu-miR-486b-5p, mmu-miR-493-3p, mmu-miR-5133, mmu-miR-673-3p
